Organism: Mus musculus
Source: Enrichr library MGI Mammalian Phenotype Level 4 2024
Set type: genes associated with a phenotype
Resource: http://www.informatics.jax.org/

Genes (135):
Abcg1, Abhd11, Abhd6, Adcy3, Adig, Adipor2, Aebp1, Agtr2, Ahnak, Ahsg, Akt1, Akt2, Alkal2, Arhgef11, Arid5b, Bcat2, Bmal1, C1qtnf1, Cacna1b, Cacna1g, Camkk2, Cav1, Cbl, Ccdc92, Cers6,
Chchd4, Cidec, Clstn3, Cnot3, Cnot6l, Cnpy2, Cnr1, Col1a1, Col5a3, Crbn, Creb3, Crebbp, Cyth3, Dgat1, Dusp1, Eprs1, Esrra, Fabp2, Fabp5, Fbn1, Foxs1, Fto, G0s2, Galp, Gatm,
Gcgr, Gdf3, Ghsr, Gpat3, Gpr21, Gpr50, Hadh, Hmga2, Hspa12a, Impact, Inpp5k, Inppl1, Irx3, Kcna3, Kcnj11, Kmt2d, Lclat1, LINC01157, Lipe, Lnpep, Lrp6, Lrrc8c, Lyplal1, Maf1, Mapk13,
Mapk8, Mark2, Mark3, Mboat4, Mchr1, Mfsd2a, Mir378a, Mogat2, Mtm1, Ncoa3, Ncor1, Noct, Nr2c2, Or4m1, Pask, Pde10a, Plin1, Plin2, Pnlip, Pnrc2, Pparg, Ppargc1a, Ppp1r3g, Prcp, Prkab1,
Prkar2b, Ptpn1, Ptpn11, Ranbp2, Rcan2, Rln3, Rmi1, Robo4, Rock2, SAA3P, Samd4, Scd1, Sdc3, Sertad2, Sgms2, Sik3, Slc13a5, Slc25a24, Slc25a25, Slc27a5, Slurp1, Socs3, Sra1, Tbc1d1, Tchp,
THUMPD3-AS1, Tnf, Trim72, Trpc4ap, Trpv1, Ucp1, Vcp, Xaf1, Zbtb22, Zfp217

Gene set: Decreased Susceptibility To Diet-Induced Obesity MP:0005659
